Organism: Homo sapiens
Source: GenCC gene-disease validity submissions

Genes (1):
- BAP1 (BRCA1 associated deubiquitinase 1): strong (autosomal dominant, Ambry Genetics); moderate (autosomal dominant, G2P) PMID:35051358

Disease: Kury-Isidor syndrome
Identifier: MONDO:0859230
